# TSC22D1 (TSC22 domain family member 1)

Organism: Homo sapiens
Source: ChEA3 tissue library, innate immunity
Content: genes co-expressed with the factor in samples of this tissue

Co-expressed genes (300):
CLDN5, PKP3, NDFIP2, PRSS56, SPRY2, NBEAP3, RP11-146E13.5, SEC14L2, RP11-496I2.5, PHLDA1, PTH2, DUXAP8, POPDC3, CCL1, RP11-144C9.1, KRT80, ECRG4, SH3RF1, PAQR5, IL9R, UGDH, MB, AVP, LA16C-60H5.7, PRAME,
MTND4LP11, REXO1L10P, RP11-56P9.11, FCRLB, VN1R71P, CH17-60O17.4, RP11-507F16.1, RARG, RP3-481F12.1, PRRG1, EXTL2P1, CLUHP11, LONRF2, OR4V1P, COL10A1, PLEKHF1, RP11-284L19.1, ALOX5AP, ATP2B3, XKRX, OR10Q2P, FBXO32, VSTM2L, ZNF229, RTL3,
PCDH1, RP11-760D2.10, KRT78, GJB6, CDK5RAP2, SYP, MINDY2, ATP9A, RPL31P28, BCAT1, NUDT4, STK38L, SH3GLB1, LRTM2, RP11-812E19.12, RP1-56K13.6, MBTPS2, RP11-678B3.1, KRT3, SPATA31H1, PRKAR1A, LIN7C, AC114812.5, LMO4, RP11-782E2.2,
GNG11, ANKRD13B, ERGIC2, DLX3, CTSW, RP11-21I4.2, BZW1, PTP4A1, YWHAQ, RP11-444C12.1, HS2ST1, CIMAP1C, CMAS, RPL21P41, MEMO1P3, HIGD1AP4, TRAPPC6B, GAS2L1P1, OR51B8P, ENC1, ITGA7, IRGQ, STXBP1, SCGB2A1, OPN1MW,
SELENON, RP4-551E13.2, GS1-115M3.4, FAM131B, COL11A2, GRPEL2, RP11-606P2.1, ARL6, GABRA4, SECISBP2L, YIPF5, TERF2IP, RP11-274M17.1, PTX4, OTUD7B, MAPK6P4, RPS17P15, CNTNAP4, PTPN13, HSFY1P1, MORF4L2, MTCYBP27, GTF3C1, DPY19L3, RP11-757F18.3,
COPS8, HMX3, CBR4, HMGA1P5, IL9RP2, RP11-205M3.1, CLCA4, XPR1, DMTN, C11orf87, EIF4G2, MARCHF6, RP11-1042B17.2, PPME1, YIPF6, ACP3, KDM5B, SPIN4, RBM18, GGTLC4P, CARMIL3, RPRD1A, CLDN12, RPL31P57, UFM1,
RP11-419M24.4, CDK20, VGLL4, ERLEC1, ADAM17, RP11-402G3.3, MYO6, ECEL1, DOK6, VIT, ADGRL3, OR5H14, CLSTN2, LRRC8A, TM2D1, CNOT12, SPTAN1, NUMBL, TMEM41B, GRPEL2P1, IFT70A, RP11-424M22.1, SAMD8, IGFL1, SERTAD2,
FAM3C, STRAP, PIK3C3, TRBV27, MRPS6P2, PKM, NAA30, RAB40B, SUMO1P1, CHRNA3, PCDHGB4, MICU2, VTA1, CALU, ATP2B2, PRKCI, DUXAP9, TIPE3, UBA5, DENR, SYT7, SLC30A9, FZD7, FBXW11, ANKS6,
ETV1, STX1B, RP11-59K5.1, ASB1, EXOC5, PPP3CA, TMX4, CLSTN3, DIXDC1, SLC20A2, YWHAZ, HSPA13, MYADML2, SLC30A3, JAG1, TMEM215, HIPK2, TKTL1, RPS3AP24, RP11-290L1.6, ASS1, RP11-452D2.1, SMIM13, MTND5P20, SEC63,
MRTFB, PCDHGC3, TMX3, CNIH1, ATL1, RFLNB, FAM234B, MAPK1IP1L, PRAF2, FANCE, EIF4E, UBE2K, C1orf198, CHD7, DGKI, MINDY3, RP4-654H19.2, OCSTAMP, SERINC3, ATXN10, RP5-831C21.1, RBPMS2, NDUFA5, DHX40, IGF1R,
SCOC, GLIS3, SRP9, ZNF24, KCNA2, SPOCK1, DCUN1D5, KAT6B, DNM1, FAT1, RP13-225O21.5, GNPDA2, RP11-371A22.1, EDIL3, CYP2A7, PRAMEF18, DBN1, IRS1, BMERB1, MIMS1, ZFYVE9, TNIK, GPT2, RO60, PCGF2,
MLXIPL, MLF1, RP11-707M1.7, LNPK, GUCY1A2, RP11-340M11.1, SATB2, ATAD1, CRACD, UBE2V2, TRIM24, ARAP3, SS18L1, DCHS1, RIT2, PTPRA, BCR, PTH2R, RPS27P25, SSC5D, COL7A1, LMLN, VMA21, IFT140, PAFAH1B2
